Organism: Candida parapsilosis CDC317
Source: Gene Ontology annotations
Aspect: biological process
Evidence codes: IEA electronic annotation

Genes annotated directly (1):
- PHO113 (acid phosphatase): acts upstream of or within, IEA

GO term: thiamine salvage
A process that generates thiamine (vitamin B1) from derivatives of it without de novo synthesis.
Identifier: GO:0036172
Parent terms: is a pyrimidine-containing compound salvage; is a thiamine biosynthetic process
